Organism: Rattus norvegicus
Source: Gene Ontology annotations
Aspect: cellular component
Evidence codes: IBA biological aspect of ancestor; IDA direct assay; IEA electronic annotation; ISO sequence orthology; ISS sequence or structural similarity; TAS traceable author statement

Genes annotated directly (30):
- Kcnab2 (potassium voltage-gated channel subfamily A regulatory beta subunit 2): located in, IDA PMID:23318870
- Gna12 (G protein subunit alpha 12): is active in, IDA PMID:12176367; IEA; ISO
- Ryr1 (ryanodine receptor 1): located in, IDA PMID:24692174
- Ajap1 (adherens junctions associated protein 1): is active in, IBA | located in, ISO
- Epb41 (erythrocyte membrane protein band 4.1): located in, IDA PMID:15503808
- Atp2b1: located in, IDA PMID:20575074
- Gnao1 (G protein subunit alpha o1): is active in, ISS; ISO
- Chp2 (calcineurin-like EF hand protein 2): located in, TAS PMID:12576672
- Ryr3 (ryanodine receptor 3): located in, IDA PMID:24692174
- Gnai1 (G protein subunit alpha i1): is active in, ISO | located in, IDA PMID:16870394; IDA PMID:17635935; IDA PMID:21158412; ISO
- Msn (moesin): located in, IDA PMID:10945828
- Palm (paralemmin): located in, TAS PMID:9813098
- Gna13 (G protein subunit alpha 13): is active in, IDA PMID:12176367; ISO
- Drd4 (dopamine receptor D4): located in, IDA PMID:11902112
- Plcd1 (phospholipase C, delta 1): is active in, ISO | located in, ISO
- Ptprc (protein tyrosine phosphatase, receptor type, C): located in, TAS PMID:12496963
- Gm2a (ganglioside GM2 activator): is active in, IBA | located in, IDA PMID:10073593
- Rgs1 (regulator of G-protein signaling 1): is active in, IBA | located in, ISS; IEA; ISO
- Farp1 (FERM, ARH/RhoGEF and pleckstrin domain protein 1): located in, IDA PMID:23209303
- Rgs2 (regulator of G-protein signaling 2): is active in, IBA | located in, IDA PMID:21291891; IEA; ISO
- Gnal (G protein subunit alpha L): is active in, ISS; ISO
- Traf6 (TNF receptor associated factor 6): is active in, IBA | located in, ISO
- Mapt (microtubule-associated protein tau): located in, IDA (part of neuron) PMID:10747907
- Gphn (gephyrin): located in, IDA PMID:12684523
- Rgs8 (regulator of G-protein signaling 8): is active in, IBA | located in, IDA PMID:12880183
- Gnaq (G protein subunit alpha q): located in, IEA; ISO | is active in, ISO
- Ntsr1 (neurotensin receptor 1): located in, IDA PMID:9763490
- Kit (KIT proto-oncogene receptor tyrosine kinase): located in, IDA PMID:11383883
- Jup (junction plakoglobin): located in, IDA PMID:12478657
- Spta1 (spectrin, alpha, erythrocytic 1): located in, IDA PMID:11684331

Genes annotated directly: located in, IEA; ISO (27):
- Acp1 (acid phosphatase 1)
- Ank1 (ankyrin 1)
- Aspscr1 (ASPSCR1 tether for SLC2A4, UBX domain containing)
- Atp2c2 (ATPase secretory pathway Ca2+ transporting 2)
- Baiap2 (BAR/IMD domain containing adaptor protein 2)
- Birc2 (baculoviral IAP repeat-containing 2)
- Cdh1 (cadherin 1)
- Dsg1 (desmoglein 1)
- Efcab7 (EF-hand calcium binding domain 7)
- Esyt3 (extended synaptotagmin 3)
- Fermt2 (FERM domain containing kindlin 2)
- Fes (FES proto-oncogene, tyrosine kinase)
- G6pd (glucose-6-phosphate dehydrogenase)
- Gem (GTP binding protein overexpressed in skeletal muscle)
- Gnai2 (G protein subunit alpha i2)
- Htra2 (HtrA serine peptidase 2)
- Mien1 (migration and invasion enhancer 1)
- Ncf1 (neutrophil cytosolic factor 1)
- Nphs2 (NPHS2 stomatin family member, podocin)
- Osbpl2 (oxysterol binding protein-like 2)
- Pkp4 (plakophilin 4)
- Rab21 (RAB21, member RAS oncogene family)
- Rnf31 (ring finger protein 31)
- Shroom4 (shroom family member 4)
- Snx18 (sorting nexin 18)
- Syap1 (synapse associated protein 1)
- Traf2 (Tnf receptor-associated factor 2)

Genes annotated directly: is active in, IBA | located in, IEA; ISO (6):
Ptpn4 Stac Stac2 Stac3 Traf3 Traf5

Genes annotated directly: is active in, IBA (12):
- Rgs16 (regulator of G-protein signaling 16)
- Chmp7 (charged multivesicular body protein 7)
- Rgs17 (regulator of G-protein signaling 17)
- Rgs18 (regulator of G-protein signaling 18)
- Rgs13 (regulator of G-protein signaling 13)
- Rgs21 (regulator of G-protein signaling 21)
- Chmp4bl1 (chromatin modifying protein 4B-like 1)
- Rgs4 (regulator of G-protein signaling 4)
- Chmp4c (charged multivesicular body protein 4C)
- Rgs19 (regulator of G-protein signaling 19)
- Rgs5 (regulator of G-protein signaling 5)
- Samd10 (sterile alpha motif domain containing 10)

Genes annotated directly: located in, ISO (37):
- Akap5 (A-kinase anchoring protein 5)
- Cd2 (Cd2 molecule)
- Chmp4b (charged multivesicular body protein 4B)
- Chuk (component of inhibitor of nuclear factor kappa B kinase complex)
- Cyld (CYLD lysine 63 deubiquitinase)
- Diablo (diablo, IAP-binding mitochondrial protein)
- Diablol1 (diablo, IAP-binding mitochondrial protein like 1)
- Dlg1 (discs large MAGUK scaffold protein 1)
- Dnaja3 (DnaJ heat shock protein family (Hsp40) member A3)
- Dst (dystonin)
- Epn3 (epsin 3)
- Esyt2 (extended synaptotagmin 2)
- Fgfr3 (fibroblast growth factor receptor 3)
- Gnai3 (G protein subunit alpha i3)
- Ikbkb (inhibitor of nuclear factor kappa B kinase subunit beta)
- Iqce (IQ motif containing E)
- Iqgap1 (IQ motif containing GTPase activating protein 1)
- Ldlrap1 (low density lipoprotein receptor adaptor protein 1)
- Loricrin (loricrin cornified envelope precursor protein)
- Map2k2 (mitogen activated protein kinase kinase 2)
- Myh10 (myosin heavy chain 10)
- Myh9 (myosin, heavy chain 9)
- Nlrp10 (NLR family, pyrin domain containing 10)
- Pgm5 (phosphoglucomutase 5)
- Plcd3 (phospholipase C, delta 3)
- Plcd4 (phospholipase C, delta 4)
- Ppp3ca (protein phosphatase 3 catalytic subunit alpha)
- Prmt8 (protein arginine methyltransferase 8)
- Pten (phosphatase and tensin homolog)
- Ptp4a1 (protein tyrosine phosphatase 4A1)
- Ptpn22 (protein tyrosine phosphatase, non-receptor type 22)
- Ptpn3 (protein tyrosine phosphatase, non-receptor type 3)
- Ptpn7 (protein tyrosine phosphatase, non-receptor type 7)
- Racgap1 (Rac GTPase-activating protein 1)
- Rasa3 (RAS p21 protein activator 3)
- Slc4a1 (solute carrier family 4 member 1 (Diego blood group))
- Th (tyrosine hydroxylase)

Genes annotated directly: located in, ISS; IEA; ISO (4):
Fer Kras S100a6 Snx5

Genes annotated directly: is active in, IEA; ISO (6):
Cgas, Jak1, Jak2, Kat2a, Lyn, Pitpnm2

Genes annotated directly: is active in, ISO (4):
Gna11, Socs3, Gnas, Myo1f

Genes annotated directly: located in, ISS; ISO (12):
Alox15, Cdk16, Cnp, Cyth1, Hck, Kcnab1, Kcnip1, Litaf, Myzap, Rasgrp4, Rhoa, Syt6

Further genes annotated to more specific terms (40):
Ank2 Atp2a2 C2cd2l Cabp1 Cnr2 Dtna ENSRNOG00000066938 Gna14 Gna15 Gnat1 Gnat2 Gnat3 Gnaz Gnb1 Gnb2 Gnb3 Gnb4 Gnb5 Gng10 Gng11 Gng12 Gng13 Gng14 Gng2 Gng3
Gng4 Gng5 Gng7 Gng8 Gngt1 Gngt2 Gpr88 Jak3 Mcf2l Myd88 Plekha4 Ppp1r9b Ryr2 Tgm3 Tirap

GO term: cytoplasmic side of plasma membrane
The leaflet of the plasma membrane that faces the cytoplasm, including any protein embedded in, attached to, or peripherally associated with it.
Identifier: GO:0009898
Synonyms: internal leaflet of plasma membrane; internal side of plasma membrane
Parent terms: is a cytoplasmic side of membrane; part of plasma membrane
Child terms with annotated genes: extrinsic component of cytoplasmic side of plasma membrane (52); cytoplasmic side of apical plasma membrane (1); cytoplasmic side of dendritic spine plasma membrane (1)
